Organism: Homo sapiens
Source: Harmonizome dataset HMDB Metabolites of Enzymes
Set type: metabolite
Association: protein-metabolite associations by manual literature curation
Measurement: association by literature curation

Genes (50):
- PIGW (phosphatidylinositol glycan anchor biosynthesis class W)
- ST3GAL5 (ST3 beta-galactoside alpha-2,3-sialyltransferase 5)
- GLTPD2 (glycolipid transfer protein domain containing 2)
- CPTP (ceramide-1-phosphate transfer protein)
- PIGP (phosphatidylinositol glycan anchor biosynthesis class P)
- PIGG (phosphatidylinositol glycan anchor biosynthesis class G (EMM blood group))
- PIGY (phosphatidylinositol glycan anchor biosynthesis class Y)
- PIGU (phosphatidylinositol glycan anchor biosynthesis class U)
- B3GALT4 (beta-1,3-galactosyltransferase 4)
- GBGT1 (globoside alpha-1,3-N-acetylgalactosaminyltransferase 1 (FORS blood group))
- PIGF (phosphatidylinositol glycan anchor biosynthesis class F)
- B3GALT5 (beta-1,3-galactosyltransferase 5)
- CD1A (CD1a molecule)
- B3GNT5 (UDP-GlcNAc:betaGal beta-1,3-N-acetylglucosaminyltransferase 5)
- CD1D (CD1d molecule)
- NPC2 (NPC intracellular cholesterol transporter 2)
- PIGK (phosphatidylinositol glycan anchor biosynthesis class K)
- CD1B (CD1b molecule)
- ST8SIA1 (ST8 alpha-N-acetyl-neuraminide alpha-2,8-sialyltransferase 1)
- PLEKHA8 (pleckstrin homology domain containing A8)
- LCT (lactase)
- NEU1 (neuraminidase 1)
- PIGA (phosphatidylinositol glycan anchor biosynthesis class A)
- PIGQ (phosphatidylinositol glycan anchor biosynthesis class Q)
- PIGS (phosphatidylinositol glycan anchor biosynthesis class S)
- GM2A (ganglioside GM2 activator)
- GLB1 (galactosidase beta 1)
- PIGO (phosphatidylinositol glycan anchor biosynthesis class O)
- PIGZ (phosphatidylinositol glycan anchor biosynthesis class Z (Gwada blood group))
- PIGT (phosphatidylinositol glycan anchor biosynthesis class T)
- PIGC (phosphatidylinositol glycan anchor biosynthesis class C)
- CD1E (CD1e molecule)
- GPAA1 (glycosylphosphatidylinositol anchor attachment 1)
- PIGN (phosphatidylinositol glycan anchor biosynthesis class N)
- GBA2 (glucosylceramidase beta 2)
- GLTP (glycolipid transfer protein)
- PIGL (phosphatidylinositol glycan anchor biosynthesis class L)
- NEU2 (neuraminidase 2)
- LBP (lipopolysaccharide binding protein)
- CD1C (CD1c molecule)
- PIGV (phosphatidylinositol glycan anchor biosynthesis class V)
- ST3GAL1 (ST3 beta-galactoside alpha-2,3-sialyltransferase 1)
- PIGH (phosphatidylinositol glycan anchor biosynthesis class H)
- PIGB (phosphatidylinositol glycan anchor biosynthesis class B)
- ST3GAL4 (ST3 beta-galactoside alpha-2,3-sialyltransferase 4)
- NEU4 (neuraminidase 4)
- NEU3 (neuraminidase 3)
- PIGX (phosphatidylinositol glycan anchor biosynthesis class X)
- PIGM (phosphatidylinositol glycan anchor biosynthesis class M)
- PLEKHA8P1 (pleckstrin homology domain containing A8 pseudogene 1)

Gene list: Ganglioside GM1 (18:1/20:0)
Link: http://www.hmdb.ca/metabolites/HMDB04857
